Phenotype: Osteopoikilosis
Organism: Homo sapiens
Source: Human Phenotype Ontology gene annotations
Osteopoikilosis is a benign, asymptomatic sclerotic dysplasia of the bones. It affects both male and female and may be seen at any age. Radiographically sclerotic circular or ovoid lesions are usually symmetrically distributed in a periarticular location. Lesions can increase or decrease in size and number in serial radiographs or even disappear and do not have increased bone radiotracer uptake.
Identifier: HP:0010739
Parent terms: is a Increased bone mineral density

Genes with this phenotype in their diseases (2):
- HMGA2 (high mobility group AT-hook 2): 12q14 microdeletion syndrome (ORPHA:94063, frequent)
- LEMD3 (LEM domain containing 3): 12q14 microdeletion syndrome (ORPHA:94063, frequent); Melorheostosis with osteopoikilosis (ORPHA:1879, very frequent); Buschke-Ollendorff syndrome (OMIM:166700, 1/1)
